Set: excitatory postsynaptic potential (GO:0060079)
Species: Drosophila melanogaster
Database: FlyEnrichr library GO Biological Process GeneRIF Predicted zscore
Set type: genes predicted for the term from their co-expression with genes already linked to it

Genes (96):
cmpy, csw, Syn, Nep3, aPKC, sns, qvr, brp, Dab, 5-HT1A, Shal, unc-13, Galphao, Pur-alpha, FMRFaR, Syx1A, Appl, RabX4, Plc21C, shi, Pvf3, Ace, Ggamma1, pum, tutl,
rg, dlg1, bchs, Hr3, Gfrl, Ephrin, unc-104, fwe, Hs3st-A, Eph, Alk, Nlg2, tow, CASK, Sxl, Rab3, Syt1, Mkp3, eIF4EHP, Schip1, Pka-C1, Dop1R1, side, mbl, Cadps,
Syt4, Lrp4, Nrx-1, pan, sdt, hth, lap, Rh7, EcR, RhoGAPp190, robo3, 5-HT2B, jeb, sgg, elav, Khc-73, CadN, 2mit, Octalpha2R, Lrrk, Snap25, CaMKII, Sh, chn, ths,
mGluR, Sema1a, Toll-6, mei-P26, Rbp, Rbfox1, Nf1, Ten-a, Nlg3, PlexB, TBPH, futsch, Lar, miple1, Eip75B, AGO1, Dscam2, fred, comm, Cow, Zyx
